Organism: Homo sapiens
Source: Harmonizome dataset GAD Gene-Disease Associations
Set type: disease
Association: gene-disease associations curated from genetic association studies
Measurement: genetic association by data aggregation from genome-wide association and other genetic association studies

Genes (253):
A2M, AAK1, ABCB1, ACE, ACMSD, ADH1A, ADH1C, ADH4, ADORA2A, AFF2, AKT1, ALDH2, APOE, ARNT, ASCL1, ATP13A2, ATXN1, ATXN2, ATXN3, B2M, BAD, BAX, BDNF, BMP4, BORCS7,
BST1, CACNA1A, CALB1, CAPN2, CAST, CBS, CCDC62, CCK, CCKAR, CCKBR, CDC42, CHRNA4, CNNM2, COLGALT2, COMT, CP, CR2, CRYZ, CSF1R, CTSD, CXCL8, CYP17A1, CYP19A1, CYP1A1, CYP1A2,
CYP1B1, CYP27A1, CYP2D6, CYP2E1, DBH, DCC, DECR1, DGKQ, DLG2, DRD2, DRD3, DRD4, EFNA5, ELAVL4, EN1, EN2, EPHA4, EPHB1, EPHB2, EPHX1, ESR1, ESR2, FARP1, FBXO7, FCER2,
FGF20, FMR1, FTH1, FTL, FUT1, FUT2, FYN, GAK, GATA2, GBA1, GCH1, GIGYF2, GLUD2, GNAI3, GRIN1, GRIN2B, GRN, GSK3B, GSTM1, GSTM3, GSTO1, GSTO2, GSTP1, GSTT1, GSTZ1,
H1-2, HDAC6, HFE, HIP1R, HLA-DQA1, HLA-DRA, HLA-DRB5, HMOX1, HNMT, HOMER1, HP, HRH1, HS1BP3, HSPA1B, HSPA1L, HSPA5, HSPA9, HTR2A, HTR2C, HTR6, HTRA2, HTT, IFNG, IGF2, IL10,
IL1A, IL1B, IL1RN, IL2, IL4, IL6, INS, IPO5, ISM1, ITGA8, ITGB2, KANSL1, KEAP1, LAMP3, LINC02210, LINGO1, LINGO2, LMX1A, LMX1B, LRRK2, MAOA, MAOB, MAPT, MC1R, MCCC1,
MIR133A1, MIR133A2, MIR133B, MMRN1, MRAS, MSX1, MT-ATP6, MT-CO1, MT-CO2, MT-ND2, MT-ND3, MT-ND5, MT-TL2, MTHFR, MTIF3, MTR, MTRR, NAT2, NBN, NDUFV2, NEFM, NEGR1, NEUROG2, NFE2L2, NOD2,
NOS1, NOS2, NOS3, NQO1, NQO2, NR4A2, NSF, NTNG1, NUCKS1, NUDT1, OTX2, PACRG, PAK4, PAK5, PARK10, PARK16, PARK7, PDXK, PHACTR2, PHOX2B, PINK1, PITX3, PLA2G6, PLEKHM1, PLXNA2,
PLXNC1, PM20D1, POLG, PON1, PPP3CA, PRKN, PRNP, RAB29, RAC2, RGS2, RNF114, RNF41, RNR2, RRAS2, SEMA5A, SERPINA3, SFXN2, SHH, SLC41A1, SLC45A3, SLC6A3, SLC6A4, SLIT3, SNCA, SNCAIP,
SOD2, SRGAP3, STAP1, STBD1, STH, STK39, SYN1, SYT11, TARDBP, TAS1R2, TBP, TFAM, TFB1M, TFB2M, TH, TNF, TNFRSF1A, TOR1A, TPRG1, TRAPPC4, TRPM7, UCHL1, ULK2, UNC5C, USP24,
USP40, VDR, YWHAH

Gene list: parkinson's disease
A synucleinopathy that has_material_basis_in degeneration of the central nervous system that often impairs motor skills, speech, and other functions. (Human Disease Ontology, DOID_14330)
